# protein serine/threonine kinase activator activity (GO:0043539)

Organism: Homo sapiens
Source: miEAA, GO Annotations indirect mature

microRNAs (880):
hsa-miR-345-5p hsa-miR-6509-5p hsa-miR-519a-5p hsa-miR-5196-3p hsa-miR-34a-5p hsa-miR-101-5p hsa-miR-301b-5p hsa-miR-3924 hsa-miR-545-3p hsa-miR-6807-5p hsa-let-7f-5p hsa-miR-30d-5p hsa-miR-4756-3p hsa-miR-146a-5p hsa-miR-34b-3p hsa-miR-634 hsa-miR-6789-3p hsa-miR-548f-3p hsa-miR-96-5p hsa-miR-423-5p hsa-miR-2355-5p hsa-let-7a-2-3p hsa-miR-548a-3p hsa-miR-3685 hsa-miR-30e-5p
hsa-miR-7856-5p hsa-miR-193b-5p hsa-miR-144-5p hsa-miR-3667-5p hsa-miR-6766-5p hsa-miR-548az-3p hsa-miR-24-2-5p hsa-miR-6802-3p hsa-miR-5692c hsa-miR-32-5p hsa-miR-93-5p hsa-miR-519c-3p hsa-miR-3170 hsa-miR-362-3p hsa-miR-6748-5p hsa-miR-5585-3p hsa-miR-876-5p hsa-miR-199a-5p hsa-miR-125b-2-3p hsa-miR-1909-3p hsa-miR-6784-3p hsa-miR-150-5p hsa-let-7c-3p hsa-miR-204-5p hsa-miR-548bb-5p
hsa-miR-378d hsa-miR-6842-5p hsa-miR-19a-5p hsa-miR-583 hsa-miR-92b-3p hsa-miR-1285-3p hsa-miR-7156-3p hsa-miR-4688 hsa-miR-455-5p hsa-miR-3664-5p hsa-miR-1262 hsa-miR-4779 hsa-miR-6845-3p hsa-miR-5582-5p hsa-miR-378f hsa-miR-4533 hsa-miR-1245a hsa-miR-382-3p hsa-miR-4323 hsa-miR-5698 hsa-miR-3915 hsa-miR-140-5p hsa-miR-4441 hsa-miR-7851-3p hsa-miR-4777-5p
hsa-miR-612 hsa-miR-155-5p hsa-miR-3672 hsa-miR-7111-5p hsa-miR-574-5p hsa-miR-181a-2-3p hsa-miR-4755-3p hsa-miR-4485-5p hsa-miR-192-5p hsa-miR-3665 hsa-miR-769-5p hsa-miR-128-3p hsa-miR-301a-3p hsa-miR-6799-5p hsa-miR-608 hsa-miR-548ap-3p hsa-miR-1256 hsa-miR-6864-3p hsa-miR-9-5p hsa-miR-5187-5p hsa-miR-197-3p hsa-miR-3659 hsa-miR-214-5p hsa-miR-202-5p hsa-miR-8085
hsa-miR-145-5p hsa-miR-4684-5p hsa-miR-5692b hsa-miR-5681a hsa-miR-548g-5p hsa-miR-6731-5p hsa-miR-4662a-5p hsa-miR-548d-5p hsa-miR-5187-3p hsa-miR-141-3p hsa-miR-378e hsa-miR-4537 hsa-miR-6765-5p hsa-miR-450b-5p hsa-miR-422a hsa-miR-3908 hsa-miR-375-3p hsa-miR-4662a-3p hsa-miR-1290 hsa-miR-654-5p hsa-miR-1197 hsa-miR-376a-3p hsa-miR-4999-3p hsa-miR-4500 hsa-miR-3617-5p
hsa-miR-3675-5p hsa-miR-548h-3p hsa-miR-646 hsa-miR-144-3p hsa-miR-4457 hsa-miR-1914-3p hsa-miR-6848-5p hsa-miR-6893-3p hsa-miR-24-3p hsa-miR-302d-3p hsa-miR-297 hsa-miR-26b-5p hsa-miR-5003-3p hsa-miR-373-3p hsa-miR-1257 hsa-miR-518f-3p hsa-miR-130a-3p hsa-miR-6516-5p hsa-miR-136-3p hsa-miR-29a-3p hsa-miR-6815-5p hsa-miR-4659a-3p hsa-miR-6841-5p hsa-miR-6768-3p hsa-miR-663b
hsa-let-7a-5p hsa-miR-6809-5p hsa-miR-1269b hsa-miR-4643 hsa-miR-2467-5p hsa-miR-4728-5p hsa-miR-619-5p hsa-miR-503-5p hsa-miR-6856-5p hsa-miR-19b-1-5p hsa-miR-548ac hsa-miR-4488 hsa-miR-6513-5p hsa-miR-6506-5p hsa-miR-6787-3p hsa-miR-3145-3p hsa-miR-4761-5p hsa-miR-3165 hsa-miR-4311 hsa-miR-8485 hsa-miR-30b-3p hsa-miR-16-5p hsa-miR-548ay-5p hsa-miR-548bb-3p hsa-miR-548b-5p
hsa-miR-100-5p hsa-miR-129-5p hsa-miR-4689 hsa-miR-29c-3p hsa-miR-548p hsa-miR-4659b-3p hsa-miR-18a-3p hsa-miR-411-5p hsa-miR-4525 hsa-miR-4306 hsa-miR-1224-5p hsa-miR-6870-5p hsa-miR-3200-3p hsa-miR-200c-3p hsa-miR-5089-5p hsa-miR-1-3p hsa-miR-4723-5p hsa-miR-6783-5p hsa-miR-6760-3p hsa-miR-4682 hsa-miR-4648 hsa-miR-579-3p hsa-miR-4700-5p hsa-miR-877-5p hsa-miR-4673
hsa-miR-3191-5p hsa-miR-6722-5p hsa-miR-6881-5p hsa-miR-766-3p hsa-miR-378c hsa-miR-196a-3p hsa-miR-378a-3p hsa-miR-1180-5p hsa-miR-548ap-5p hsa-miR-6808-5p hsa-miR-8055 hsa-miR-4305 hsa-miR-3941 hsa-miR-4433a-3p hsa-miR-4797-5p hsa-miR-7110-5p hsa-miR-9500 hsa-miR-320c hsa-miR-580-3p hsa-miR-484 hsa-miR-3907 hsa-miR-4253 hsa-miR-3144-5p hsa-miR-519b-5p hsa-miR-548aa
hsa-miR-5695 hsa-miR-615-5p hsa-miR-302e hsa-miR-4465 hsa-miR-27a-3p hsa-miR-3679-5p hsa-miR-518f-5p hsa-miR-3167 hsa-miR-6849-3p hsa-miR-3142 hsa-miR-548z hsa-miR-5047 hsa-miR-143-3p hsa-miR-625-5p hsa-miR-95-5p hsa-miR-519a-3p hsa-miR-548at-5p hsa-miR-21-3p hsa-miR-887-5p hsa-miR-596 hsa-miR-21-5p hsa-miR-520b-3p hsa-miR-223-5p hsa-miR-3934-5p hsa-miR-6079
hsa-miR-6795-5p hsa-miR-374c-5p hsa-miR-4428 hsa-miR-25-3p hsa-miR-4773 hsa-miR-337-3p hsa-miR-548ab hsa-miR-6747-5p hsa-miR-4742-5p hsa-miR-4793-3p hsa-miR-889-3p hsa-miR-1245b-5p hsa-miR-629-3p hsa-miR-5011-5p hsa-miR-3185 hsa-miR-519b-3p hsa-miR-4272 hsa-miR-3974 hsa-miR-7110-3p hsa-miR-6729-5p hsa-miR-559 hsa-miR-655-3p hsa-miR-6805-3p hsa-miR-3162-3p hsa-miR-7703
hsa-miR-1206 hsa-miR-196b-5p hsa-miR-548i hsa-miR-195-5p hsa-miR-6835-3p hsa-miR-4286 hsa-miR-1207-5p hsa-miR-4772-3p hsa-miR-548au-5p hsa-miR-4320 hsa-miR-6790-3p hsa-miR-7155-5p hsa-miR-4477b hsa-miR-6747-3p hsa-miR-6817-3p hsa-miR-330-5p hsa-miR-548ai hsa-miR-3689a-3p hsa-miR-548aq-5p hsa-miR-580-5p hsa-miR-3115 hsa-miR-1911-5p hsa-miR-548ar-3p hsa-miR-296-3p hsa-miR-4514
hsa-miR-6749-3p hsa-miR-133a-3p hsa-miR-8067 hsa-miR-6855-5p hsa-miR-8057 hsa-miR-552-3p hsa-miR-197-5p hsa-miR-329-3p hsa-miR-454-3p hsa-miR-548n hsa-miR-216a-3p hsa-miR-6778-3p hsa-miR-3190-3p hsa-miR-4753-5p hsa-miR-181a-5p hsa-miR-5589-5p hsa-miR-664a-3p hsa-miR-7106-3p hsa-miR-1301-3p hsa-miR-101-3p hsa-miR-1250-3p hsa-miR-3658 hsa-miR-7112-3p hsa-miR-6847-3p hsa-miR-526b-5p
hsa-miR-4530 hsa-miR-3202 hsa-miR-218-5p hsa-miR-192-3p hsa-miR-6792-5p hsa-miR-764 hsa-miR-98-5p hsa-miR-4693-3p hsa-miR-4302 hsa-miR-153-5p hsa-miR-1304-5p hsa-miR-320a-3p hsa-miR-4280 hsa-miR-4472 hsa-miR-421 hsa-miR-652-3p hsa-miR-5093 hsa-miR-5682 hsa-let-7c-5p hsa-miR-8084 hsa-miR-4644 hsa-miR-200b-3p hsa-miR-4783-5p hsa-miR-589-3p hsa-miR-122-5p
hsa-miR-4735-3p hsa-miR-548ba hsa-miR-6720-5p hsa-miR-27b-5p hsa-miR-6730-5p hsa-miR-93-3p hsa-miR-103a-3p hsa-miR-518c-3p hsa-miR-619-3p hsa-miR-497-5p hsa-miR-4435 hsa-miR-3690 hsa-miR-6841-3p hsa-miR-506-3p hsa-miR-432-3p hsa-miR-520d-3p hsa-miR-32-3p hsa-miR-18a-5p hsa-miR-3148 hsa-miR-10a-5p hsa-miR-4310 hsa-miR-1185-5p hsa-miR-6858-5p hsa-miR-384 hsa-miR-4763-3p
hsa-miR-4696 hsa-miR-3921 hsa-miR-4709-3p hsa-miR-326 hsa-miR-493-5p hsa-miR-7114-3p hsa-miR-518d-5p hsa-miR-506-5p hsa-miR-17-5p hsa-miR-6754-5p hsa-miR-567 hsa-miR-873-3p hsa-miR-370-3p hsa-miR-651-3p hsa-miR-6825-5p hsa-miR-133b hsa-miR-4763-5p hsa-miR-4743-3p hsa-miR-6890-5p hsa-miR-181c-5p hsa-miR-130b-3p hsa-miR-510-5p hsa-miR-4262 hsa-miR-661 hsa-miR-19a-3p
hsa-miR-342-3p hsa-miR-548l hsa-miR-7844-5p hsa-miR-4325 hsa-miR-4483 hsa-miR-3194-3p hsa-miR-92a-2-5p hsa-miR-4661-3p hsa-miR-138-1-3p hsa-miR-4724-5p hsa-miR-523-5p hsa-miR-3156-3p hsa-miR-518b hsa-miR-6745 hsa-miR-1269a hsa-miR-6837-3p hsa-miR-490-5p hsa-miR-30b-5p hsa-miR-4653-5p hsa-miR-7159-5p hsa-miR-335-5p hsa-miR-6763-3p hsa-miR-6779-5p hsa-miR-586 hsa-miR-8054
hsa-miR-4521 hsa-miR-4439 hsa-miR-19b-2-5p hsa-miR-106a-3p hsa-miR-6856-3p hsa-miR-4701-3p hsa-miR-4680-3p hsa-miR-6873-3p hsa-miR-372-3p hsa-miR-6876-5p hsa-miR-548ar-5p hsa-miR-6860 hsa-miR-6838-5p hsa-miR-6756-5p hsa-miR-1237-5p hsa-miR-548e-5p hsa-miR-31-3p hsa-miR-548av-5p hsa-miR-548a-5p hsa-miR-603 hsa-miR-363-3p hsa-miR-590-3p hsa-miR-6810-5p hsa-miR-4770 hsa-miR-664a-5p
hsa-miR-429 hsa-miR-367-3p hsa-miR-6778-5p hsa-miR-500b-5p hsa-miR-1233-5p hsa-miR-26a-5p hsa-miR-508-5p hsa-miR-301a-5p hsa-miR-4515 hsa-miR-4424 hsa-miR-4538 hsa-miR-548c-3p hsa-miR-6752-5p hsa-miR-548ag hsa-miR-18b-5p hsa-miR-3649 hsa-miR-664b-3p hsa-miR-302c-3p hsa-miR-1266-5p hsa-miR-6736-5p hsa-miR-4326 hsa-miR-3677-5p hsa-miR-4524a-5p hsa-miR-6865-5p hsa-miR-4736
hsa-miR-483-5p hsa-miR-450a-1-3p hsa-miR-3160-5p hsa-miR-3919 hsa-miR-5580-3p hsa-miR-585-5p hsa-miR-7151-3p hsa-miR-1253 hsa-miR-1193 hsa-miR-340-5p hsa-miR-1279 hsa-miR-211-3p hsa-miR-4667-5p hsa-miR-3124-3p hsa-miR-302b-3p hsa-miR-125a-3p hsa-miR-5700 hsa-miR-6083 hsa-miR-4671-3p hsa-miR-1249-5p hsa-miR-378i hsa-miR-6821-3p hsa-miR-4499 hsa-miR-4512 hsa-miR-520c-5p
hsa-miR-216b-3p hsa-miR-181b-5p hsa-miR-548d-3p hsa-miR-3714 hsa-miR-505-3p hsa-miR-3616-3p hsa-miR-324-3p hsa-miR-564 hsa-miR-206 hsa-miR-1915-5p hsa-miR-3136-5p hsa-miR-1827 hsa-miR-130b-5p hsa-miR-570-3p hsa-miR-4714-5p hsa-miR-5194 hsa-miR-520e-3p hsa-miR-641 hsa-miR-455-3p hsa-miR-5587-5p hsa-miR-6499-3p hsa-miR-4802-3p hsa-miR-1468-3p hsa-miR-199b-5p hsa-miR-588
hsa-miR-6882-5p hsa-miR-3925-5p hsa-miR-203a-3p hsa-miR-424-5p hsa-miR-4700-3p hsa-let-7b-5p hsa-miR-15b-5p hsa-miR-4768-5p hsa-miR-6728-5p hsa-miR-202-3p hsa-miR-505-5p hsa-miR-4447 hsa-miR-433-5p hsa-miR-6797-5p hsa-miR-1227-3p hsa-miR-541-3p hsa-miR-493-3p hsa-let-7i-5p hsa-miR-378a-5p hsa-miR-890 hsa-miR-3184-5p hsa-miR-549a-3p hsa-miR-518a-3p hsa-miR-8089 hsa-miR-3943
hsa-miR-23a-3p hsa-miR-448 hsa-miR-6741-5p hsa-miR-4282 hsa-miR-8071 hsa-miR-6514-3p hsa-miR-550b-2-5p hsa-miR-548j-5p hsa-miR-29b-3p hsa-miR-425-5p hsa-miR-578 hsa-miR-6892-5p hsa-miR-5197-3p hsa-miR-124-5p hsa-miR-4639-5p hsa-miR-6875-3p hsa-miR-892c-5p hsa-miR-943 hsa-miR-369-3p hsa-miR-605-5p hsa-miR-186-5p hsa-miR-3123 hsa-miR-520c-3p hsa-miR-519c-5p hsa-miR-6508-5p
hsa-miR-1208 hsa-miR-3152-3p hsa-miR-4511 hsa-miR-3177-5p hsa-miR-185-5p hsa-miR-6740-3p hsa-miR-6891-5p hsa-miR-6734-5p hsa-miR-3689b-3p hsa-miR-1277-5p hsa-miR-6873-5p hsa-miR-5589-3p hsa-miR-4522 hsa-miR-363-5p hsa-miR-378h hsa-miR-561-3p hsa-miR-4692 hsa-miR-302a-3p hsa-miR-3934-3p hsa-miR-302c-5p hsa-miR-548k hsa-miR-8079 hsa-miR-8065 hsa-miR-4793-5p hsa-miR-6758-5p
hsa-miR-4284 hsa-miR-557 hsa-miR-19b-3p hsa-miR-4304 hsa-miR-6513-3p hsa-miR-494-3p hsa-miR-3133 hsa-miR-4652-5p hsa-miR-4475 hsa-miR-6722-3p hsa-miR-3605-5p hsa-miR-548h-5p hsa-miR-4650-5p hsa-miR-6853-3p hsa-miR-1246 hsa-let-7e-5p hsa-miR-7157-5p hsa-miR-6880-5p hsa-miR-4742-3p hsa-miR-3175 hsa-miR-412-3p hsa-miR-518d-3p hsa-miR-548am-5p hsa-miR-490-3p hsa-miR-5590-5p
hsa-miR-338-3p hsa-let-7g-3p hsa-miR-526a-5p hsa-miR-362-5p hsa-miR-624-5p hsa-miR-331-3p hsa-miR-507 hsa-miR-6507-5p hsa-miR-3187-5p hsa-miR-532-3p hsa-miR-378b hsa-miR-34c-5p hsa-miR-4496 hsa-miR-3613-3p hsa-miR-30c-5p hsa-miR-4440 hsa-miR-525-5p hsa-miR-4301 hsa-miR-6832-5p hsa-miR-6769a-3p hsa-miR-3680-3p hsa-miR-99a-5p hsa-miR-4257 hsa-miR-613 hsa-miR-1224-3p
hsa-miR-125b-5p hsa-miR-942-3p hsa-miR-6833-3p hsa-miR-7-5p hsa-miR-6504-3p hsa-miR-548t-3p hsa-miR-1229-3p hsa-miR-374b-3p hsa-miR-640 hsa-miR-4778-5p hsa-miR-6894-3p hsa-miR-511-3p hsa-miR-30a-5p hsa-miR-320b hsa-miR-5582-3p hsa-miR-5192 hsa-miR-6077 hsa-miR-215-5p hsa-miR-4427 hsa-miR-1244 hsa-miR-7850-5p hsa-miR-1305 hsa-miR-190a-3p hsa-miR-5680 hsa-miR-9-3p
hsa-miR-598-3p hsa-miR-196b-3p hsa-miR-548ad-5p hsa-miR-492 hsa-miR-148a-3p hsa-miR-196a-5p hsa-miR-449a hsa-miR-676-5p hsa-miR-3913-5p hsa-miR-124-3p hsa-miR-3679-3p hsa-miR-142-3p hsa-let-7d-5p hsa-miR-548ak hsa-miR-3074-3p hsa-miR-466 hsa-miR-6732-5p hsa-miR-4711-5p hsa-miR-548y hsa-miR-320d hsa-miR-4753-3p hsa-miR-6769a-5p hsa-miR-940 hsa-miR-146a-3p hsa-miR-653-5p
hsa-miR-5189-5p hsa-miR-3674 hsa-miR-5001-3p hsa-miR-4455 hsa-miR-4645-5p hsa-miR-6785-5p hsa-miR-502-5p hsa-miR-4732-5p hsa-miR-520a-3p hsa-miR-4654 hsa-miR-520a-5p hsa-miR-6088 hsa-miR-27b-3p hsa-miR-5585-5p hsa-miR-5010-5p hsa-miR-3121-5p hsa-miR-4740-5p hsa-miR-548aj-5p hsa-miR-3163 hsa-miR-1229-5p hsa-miR-6512-3p hsa-miR-3622b-5p hsa-miR-548e-3p hsa-miR-595 hsa-miR-5691
hsa-miR-4728-3p hsa-miR-301b-3p hsa-miR-4665-5p hsa-miR-122b-3p hsa-miR-4518 hsa-miR-214-3p hsa-miR-449b-3p hsa-miR-1255a hsa-miR-6078 hsa-miR-4699-3p hsa-miR-4733-3p hsa-miR-6754-3p hsa-miR-1255b-5p hsa-miR-648 hsa-miR-486-3p hsa-miR-3666 hsa-miR-653-3p hsa-miR-891b hsa-miR-4668-5p hsa-miR-6890-3p hsa-miR-20a-5p hsa-miR-1972 hsa-miR-6883-5p hsa-miR-8066 hsa-miR-548w
hsa-miR-6867-5p hsa-miR-1275 hsa-miR-1261 hsa-miR-539-5p hsa-miR-451b hsa-miR-6847-5p hsa-miR-4270 hsa-miR-1293 hsa-miR-3122 hsa-miR-3119 hsa-miR-3910 hsa-miR-544a hsa-miR-6721-5p hsa-miR-6862-3p hsa-miR-6809-3p hsa-miR-935 hsa-miR-495-5p hsa-miR-8062 hsa-miR-224-5p hsa-miR-548v hsa-miR-3692-5p hsa-miR-15a-5p hsa-miR-4252 hsa-miR-6738-5p hsa-miR-543
hsa-miR-382-5p hsa-miR-107 hsa-miR-4707-5p hsa-miR-4295 hsa-miR-7106-5p hsa-miR-548as-5p hsa-miR-6124 hsa-miR-451a hsa-miR-6871-3p hsa-miR-4697-5p hsa-miR-4519 hsa-miR-548an hsa-miR-522-5p hsa-miR-6743-5p hsa-miR-4524b-5p hsa-miR-548f-5p hsa-miR-4769-5p hsa-miR-6769b-5p hsa-miR-6846-5p hsa-miR-548x-5p hsa-miR-2392 hsa-miR-4789-3p hsa-miR-6884-3p hsa-miR-548ae-5p hsa-miR-4678
hsa-miR-6855-3p hsa-miR-6765-3p hsa-miR-3157-5p hsa-miR-1303 hsa-miR-181d-5p hsa-miR-637 hsa-miR-512-3p hsa-miR-4649-5p hsa-miR-624-3p hsa-miR-8069 hsa-miR-410-3p hsa-miR-1265 hsa-miR-3978 hsa-miR-651-5p hsa-miR-4458 hsa-miR-142-5p hsa-miR-6776-3p hsa-miR-4453 hsa-miR-5571-5p hsa-miR-92a-3p hsa-miR-1324 hsa-miR-3132 hsa-miR-4731-5p hsa-miR-193b-3p hsa-miR-152-3p
hsa-miR-339-3p hsa-miR-1273h-5p hsa-miR-6862-5p hsa-miR-1297 hsa-miR-4701-5p hsa-miR-5697 hsa-miR-6780a-5p hsa-miR-548c-5p hsa-miR-3191-3p hsa-miR-6505-5p hsa-miR-519e-5p hsa-miR-1276 hsa-miR-541-5p hsa-miR-518e-5p hsa-miR-3927-5p hsa-miR-4429 hsa-let-7g-5p hsa-miR-513b-5p hsa-miR-548aw hsa-miR-570-5p hsa-miR-548o-5p hsa-miR-4768-3p hsa-miR-3689c hsa-miR-7977 hsa-miR-515-5p
hsa-miR-3681-3p hsa-miR-5590-3p hsa-miR-500a-5p hsa-miR-5696 hsa-miR-3622a-3p hsa-miR-520g-5p hsa-miR-6893-5p hsa-miR-4476 hsa-miR-519d-5p hsa-miR-6887-5p hsa-miR-149-3p hsa-miR-211-5p hsa-miR-4651 hsa-miR-488-3p hsa-miR-942-5p hsa-miR-1304-3p hsa-miR-1289 hsa-miR-4795-5p hsa-miR-6728-3p hsa-miR-4794 hsa-miR-6811-3p hsa-miR-5587-3p hsa-miR-4260 hsa-miR-888-3p hsa-miR-4729
hsa-miR-1288-3p hsa-miR-3173-3p hsa-miR-4760-3p hsa-miR-4513 hsa-miR-501-5p
